Organism: Homo sapiens
Source: KEA3, GTEx.coexp library
Content: genes co-expressed with the kinase across GTEx samples

Co-expressed genes (300):
FCGR1A, DHX34, MTMR3, ARRB2, FRAT2, SLC22A4, LINC00398, CXCR1, TNFSF13B, LINC00243, LUCAT1, JAK3, RALB, ZNF467, GRK6, TNFRSF10C, SIGLEC7, LINC02649, TREML3P, HBB, APBB1IP, C16orf54, AP5B1, NAIP, CYRIB,
VSTM1, PFKFB4, EFCAB8, LILRP2, SLC12A9, CHIC2, NFE4, SPATA1, FGD3, GLT1D1, AQP9, CLEC4A, S100Z, CWF19L1, SLA, NCR1, NLRC4, ZDHHC18, HBA2, TASL, LINC02908, PGS1, LILRB3, ALOX5AP, RGS19,
PELATON, NARF, VSIR, SRGN, NME8, GPR84, NFAM1, LINC01506, NFE2, SLCO4C1, SELPLG, LIPN, MBOAT7, S1PR4, FCAR, AGTRAP, LILRA1, IFITM2, HK3, SHKBP1, ALPL, DHRS13, CDKN2D, MKNK1-AS1, LCP1,
APOBEC3A, RNF24, PADI4, PHF21A, ANKRD55, IGSF6, CSF3R, LINC01270, LINC00862, ITGAX, RNF149, TLR2, BST1, PIK3CG, QTGAL, PRAM1, CST7, NT5DC4, RGS18, RPS6KA1, ADGRE3, TMEM71, PSTPIP1, PEAK3, ARHGDIB,
PYGL, USB1, VNN1, MTX1, CPPED1, SELL, TREML2, TLR6, MEFV, RGL4, CSF2RA, CLEC4E, C1orf162, CNEP1R1, ADGRE2, GPR65, LINC02285, ABTB1, CASP5, OSCAR, TIPE2, FCGR2A, SIGLEC9, IL18RAP, CD53,
HCK, VNN2, LAT2, TREM1, MXD3, WAS, SIRPB2, CFP, HRH2, GMIP, TYROBP, LINC00937, XKR8, VNN3P, C3AR1, LINC01907, TSEN34, ZNF18, TLR5, RIN3, LPAR2, KCNE3, PLBD1, NCF4-AS1, KCNH7,
FCER1G, JAML, C5AR2, C5orf67, OLAH, RASGRP4, STXBP2, VAV1, ST8SIA4, C3orf62, EXOSC4, ARHGAP9, GMFG, SLC11A1, NHSL2, BMX, TLR1, GPSM3, ARMH2, TNFSF8, CEACAM4, PPM1M, MILR1, LILRA6, PIK3CD-AS1,
SAMSN1, MCEMP1, UBR5-DT, RIPOR2, IRAK3, C3orf86P, AOAH-IT1, FAM53C, LYN, LINC00528, FBXL20, ADAM8, CSF2RB, SIRPB1, NPL, TBXAS1, ARL11, SIGLEC5, SIGLEC14, ARHGAP25, SRPK1, PROK2, KIAA0825, CCNJL, BIN2,
LITAF, ZNF746, ARID3A, FAM157A, CLEC4D, NLRP12, HCLS1, ALOX5, UBXN2B, REM2, C19orf38, TLR8, GPR141, VIM-AS1, CKLF, CARD8-AS1, ITGAM, HCG27, KCNE1, B9D2, NCF4, FFAR2, GAPT, IL18R1, BASP1-AS1,
COP1, THEMIS2, TACC3, MAK, LAPTM5, TAS2R40, LILRB2, NSUN7, CEACAM3, DUSP18, RARA-AS1, CR1, MIR646HG, ZNF200, FPR1, CEACAM21, CDA, CXCR2, LRRC25, CIDEB, FYB1, MYD88, DOK3, ZNF230, CD300LF,
CD300C, MSL3, FGR, PLXNC1, ADGRG3, CYB5R4, ICAM3, APOBR, SNX20, USP15, H2BC4, CYTH4, GCA, PPP1R3D, NCF2, SLC9A8, LINC02218, IL17RA, IL10RB, FCGR1BP, ZDHHC19, MCTP2, SPI1, LINC01271, MAPK14,
DYSF, CFLAR-AS1, P2RY13, MTF1, LILRA2, FPR2, LILRA5, TPK1, SLC26A8, EVI2B, PIRAT1, MYO1F, CEP19, CATIP-AS1, FRAT1, H3-3A, ST20, FAM151B, XPO6, RHOG, SNORD89, SLC12A5-AS1, SMAP2, FUT7, MSRB1

Kinase: CSNK1A1L (casein kinase 1 alpha 1 like)
